G protein-coupled glutamate receptor binding (GO:0035256)
Mus musculus, miEAA, GO Annotations indirect mature

microRNAs (18):
mmu-let-7b-5p, mmu-miR-1897-5p, mmu-miR-3110-5p, mmu-miR-876-5p, mmu-miR-26a-5p, mmu-miR-30e-5p, mmu-miR-709, mmu-miR-3071-5p, mmu-miR-129-5p, mmu-miR-3074-2-3p, mmu-miR-466q, mmu-miR-3087-3p, mmu-miR-199a-3p, mmu-miR-5125, mmu-miR-466l-3p, mmu-miR-298-5p, mmu-miR-290a-5p, mmu-miR-292a-5p
